Curated gene-disease associations, DisGeNET
Organism: Homo sapiens

Microcephaly-Micromelia Syndrome: DONSON
Microcephaly-capillary malformation syndrome: STAMBP
Microcornea: WDR37
Microcornea, Rod-Cone Dystrophy, Cataract, And Posterior Staphyloma: BEST1
Microcytic hypochromic anemia (disorder): HBA2, TF, IRX5
Micrognathism: PQBP1, POLR1A, NMNAT2
Micromelic dysplasia, congenital, with dislocation of radius: GPC6
Microphthalmia (in some patients): ACTG1
Microphthalmia, Isolated 3: RAX
Microphthalmia, Isolated, with Cataract 2: SIX6
Microphthalmia, Isolated, with Coloboma 3: VSX2
Microphthalmia, Posterior, With Retinitis Pigmentosa, Foveoschisis, And Optic Disc Drusen: MFRP
Microphthalmia, Syndromic 3: SOX2, SIX6
Microphthalmia, Syndromic 5: OTX2
Microphthalmia, syndromic 1: NAA10, BCOR
Microphthalmia, syndromic 2: BCOR
Microprolactinoma: PRL, BMP4, CEBPD
Microspherophakia: LTBP2
Microtia, Hearing Impairment, And Cleft Palate: HOXA2
Microvascular Angina: MTHFR
Microvillus inclusion disease: MYO5B, STX3
Migraine, Familial Hemiplegic, 3: SCN1A
Migrating partial seizures in infancy: KCNT1
Mild depression: MTOR
Mild radial hypoplasia: RPS19
Mild thrombocytopenia: MRTFA
Miller-McKusick-Malvaux-Syndrome (3M Syndrome): CCDC8, CUL7
Minamata Disease: JUN, S100B
Mineralocorticoid Excess Syndrome, Apparent: HSD11B2
Miosis disorder: ADCYAP1
Mirror movements disorder: CDH2
Mitchell-Riley Syndrome: RFX6
Mitochondrial DNA Depletion Syndrome 1: TYMP, POLG
Mitochondrial DNA Depletion Syndrome 12: SLC25A4
Mitochondrial DNA Depletion Syndrome, Myopathic Form: TK2
Mitochondrial Myopathy with Diabetes: TRNE
Mitochondrial Phosphate Carrier Deficiency: SLC25A3
Mitochondrial cardiomyopathy: QRSL1
Mitochondrial myopathy with lactic acidosis: PNPLA8
Mitral Valve Insufficiency: LMCD1
